# abnormal peyer's patch germinal center morphology

Organism: Mus musculus (genes given as human orthologs)
Source: Harmonizome dataset MPO Gene-Phenotype Associations
Set type: phenotype
Association: gene-phenotype associations from phenotyping studies of knockout mice
Measurement: association by various assays depending on phenotype

any structural anomaly of the area of the Peyer's patch where B cells proliferate and differentiate into plasma cells (Mammalian Phenotype Ontology, MP_0002391)

Genes (17):
- CCR6 (C-C motif chemokine receptor 6)
- FOXN1 (forkhead box N1)
- CACNB4 (calcium voltage-gated channel auxiliary subunit beta 4)
- BCL6 (BCL6 transcription repressor)
- ICOS (inducible T cell costimulator)
- PTPN22 (protein tyrosine phosphatase non-receptor type 22)
- NFKB1 (nuclear factor kappa B subunit 1)
- IGKC (immunoglobulin kappa constant)
- NFKB2 (nuclear factor kappa B subunit 2)
- PIK3CD (phosphatidylinositol-4,5-bisphosphate 3-kinase catalytic subunit delta)
- PRKCD (protein kinase C delta)
- BCL3 (BCL3 transcription coactivator)
- MIR155 (microRNA 155)
- CYLD (CYLD lysine 63 deubiquitinase)
- STK4 (serine/threonine kinase 4)
- POU2AF1 (POU class 2 homeobox associating factor 1)
- TNF (tumor necrosis factor)

Link: http://www.informatics.jax.org/searches/Phat.cgi?id=MP:0002391
